Organism: Homo sapiens
Source: Harmonizome
Protein domains predicted for gene products based on sequence similarity to known domain signatures

5'-AMP-activated protein kinase subunit beta-1: PRKAB1
Cortactin-binding protein-2, N-terminal: CTTNBP2, CTTNBP2NL, FILIP1, FILIP1L
SID1 transmembrane family: SIDT1, SIDT2
DNA-directed RNA polymerase, subunit 2, domain 6: POLR1B, POLR2B, POLR3B
Serine/threonine-protein kinase OSR1: OXSR1
DNA topoisomerase, type IA, central region, subdomain 1: TOP3A, TOP3B
Uncharacterised protein family C9orf40: C9orf40
Stereocilin related: MSLN, OTOA, STRC
Neuraxin/MAP1B repeat: MAP1B
Coiled-coil domain-containing protein 83: CCDC83
Alpha 1A adrenoceptor: ADRA1A
Serine/threonine-protein phosphatase with EF-hands: PPEF1, PPEF2
Zinc finger, C4H2-type: ZC4H2
Pre-mRNA-splicing factor 38, C-terminal: PRPF38A
Protease-activated receptor: F2R, F2RL1, F2RL2, F2RL3
Transcription factor JunD: JUND
Interferon beta: IFNB1
RNA polymerase, beta subunit, protrusion: POLR1B, POLR2B, POLR3B
Rab geranylgeranyltransferase, alpha subunit, insert-domain: RABGGTA
Glial cell line-derived neurotrophic factor: GDNF
Protein of unknown function DUF106, transmembrane: EMC3, TMCO1
Adaptor protein complex AP-4, epsilon subunit: AP4E1
UDP-glucose/GDP-mannose dehydrogenase, C-terminal: UGDH
Protein-L-isoaspartate(D-aspartate) O-methyltransferase: PCMT1, PCMTD1, PCMTD2
Bcl-2-associated transcription factor 1: BCLAF1
Obscurin-myosin light chain kinase: OBSCN
Mitochondrial glycoprotein: C1QBP
Translation initiation factor 2, gamma subunit, C-terminal: EIF2S3
Brinker DNA-binding domain: POGK
Telomere-length maintenance and DNA damage repair: ATM

Collection: InterPro Predicted Protein Domain Annotations
